# promyelocyte, bonemarrow pelvis

Organism: Homo sapiens
Source: Human Reference Atlas ASCT+B tables
Organ: bonemarrow pelvis

Gene markers (5):
AZU1, CTSG, ELANE, MPO, PRTN3

Protein markers (10):
- CD16hi
- CD87+
- CD64-
- CD13+
- CD43+
- CD35+
- CD11b+
- CD66b+
- CD49d-
- CD15+

Located in: Bone marrow
